positive regulation of alpha-beta T cell proliferation
Macaca mulatta, Gene Ontology annotations

Any process that activates or increases the frequency, rate or extent of alpha-beta T cell proliferation.

Identifier: GO:0046641
Synonyms: positive regulation of alpha-beta T lymphocyte proliferation; positive regulation of alpha-beta T-cell proliferation; positive regulation of alpha-beta T-lymphocyte proliferation; up regulation of alpha-beta T cell proliferation; up-regulation of alpha-beta T cell proliferation; upregulation of alpha-beta T cell proliferation
Parent terms: is a positive regulation of T cell proliferation; is a positive regulation of alpha-beta T cell activation; is a regulation of alpha-beta T cell proliferation
Regulates: positively regulates alpha-beta T cell proliferation
Child terms with annotated genes: positive regulation of NK T cell proliferation (4); positive regulation of CD4-positive, alpha-beta T cell proliferation (2); positive regulation of CD8-positive, alpha-beta T cell proliferation (2)
Aspect: biological process
Evidence codes: IEA electronic annotation

Genes annotated directly (1):
- CCR2 (C-C motif chemokine receptor 2): involved in, IEA

Further genes annotated to more specific terms (8):
- IL12B (interleukin 12B)
- IL23A (interleukin 23 subunit alpha)
- CD81 (CD81 molecule)
- TGFBR2 (transforming growth factor beta receptor 2)
- RASAL3 (RAS protein activator like 3)
- MAMU-E (major histocompatibility complex, class I, E)
- IL18 (interleukin 18)
- PTPN22 (protein tyrosine phosphatase non-receptor type 22)
